# platelet storage pool deficiency

Organism: Homo sapiens
Source: Harmonizome dataset DISEASES Text-mining Gene-Disease Association Evidence Scores
Set type: disease
Association: gene-disease associations from automated text-mining of biomedical literature
Measurement: association by text-mining

Genes (31):
HPS1 BLOC1S6 AP3B1 HPS4 HPS3 BLOC1S5 HPS6 LYST BLOC1S3 SAR1A RAP2B RAB27B RAB1B ARF3 HPS5 SNAPIN RAB38 P2RX1 PPBP RAB27A CD63 VWF PF4 SFTPD GPI
EDN1 HTR1A F8 CA2 ITGA2 GUSB
